155 min post first-cleavage Ce
Caenorhabditis elegans, WormBase development annotations

The time period encompassing the 155th minute post first cleavage at 20 Centigrade with respect to Sulston's lineage tree.

Identifier: WBls:0000266
Parent terms: is a occurrent; is a C. elegans life stage occurring during gastrulation; part of gastrulating embryo Ce

Genes expressed at this stage: WBPaper00040986 (97):
- alr-1 (Homeobox ARX homolog alr-1)
- aptf-4 (Transcription factor aptf-4)
- attf-2 (AT hook Transcription Factor family)
- B0310.2 (C2H2-type domain-containing protein;Putative zinc finger protein B0310.2)
- C25D7.10 (TPT domain-containing protein)
- C50F7.5 (Basic proline-rich protein)
- cdc-5L (Cell division cycle 5-like protein)
- ceh-21 (Homeobox protein ceh-21)
- ceh-27 (Homeobox domain-containing protein)
- ceh-32 (Homeobox protein ceh-32)
- ceh-36 (Homeobox protein ceh-36)
- ceh-43 (Homeobox domain-containing protein;Homeobox protein ceh-43)
- ceh-6 (Homeobox protein ceh-6)
- cep-1 (Transcription factor cep-1)
- cnd-1 (Neurogenic differentiation factor 1)
- cwn-1 (Protein Wnt-1)
- dhhc-10 (Palmitoyltransferase)
- die-1 (C2H2-type domain-containing protein)
- dpl-1 (Transcription factor dpl-1)
- dsl-1 (Delta-like protein dsl-1)
- dve-1 (Homeobox protein dve-1)
- eef-1A.1 (Elongation factor 1-alpha)
- egl-27 (Egg-laying defective protein 27;GATA-type domain-containing protein)
- egl-5 (Homeobox protein egl-5)
- elt-1 (GATA-type domain-containing protein;Transcription factor elt-1)
- elt-2 (Transcription factor elt-2)
- elt-6 (Transcription factor elt-6)
- elt-7 (Transcription factor elt-7)
- end-1 (GATA-type domain-containing protein)
- end-3 (GATA-type domain-containing protein)
- eor-1 (C2H2-type domain-containing protein;Zinc finger protein)
- F16B12.6 (DUF7747 domain-containing protein)
- F21D5.9 (C2H2-type domain-containing protein)
- F38C2.7 (C3H1-type domain-containing protein)
- fkh-4 (Forkhead box protein fkh-4)
- gadr-1 (pseudo)
- glp-1 (glp-1/Notch intracellular domain)
- his-72 (Histone H3.3 type 2)
- hlh-1 (Myoblast determination protein 1 homolog)
- hlh-26 (Helix-loop-helix protein 26)
- hlh-3 (Helix-loop-helix protein 3)
- hmg-1.2 (High mobility group protein 1.2)
- hmg-11 (HMG)
- hnd-1 (Hand transcription factor 1)
- hsp-3 (Heat shock 70 kDa protein C)
- irx-1 (Putative iroquois-class homeodomain protein irx-1)
- isw-1 (Chromatin-remodeling complex ATPase chain isw-1)
- lin-1 (ETS domain-containing protein)
- lin-11 (Protein lin-11)
- lin-13 (Zinc finger protein lin-13)
- lin-26 (Transcription factor lin-26)
- lin-39 (Homeobox protein lin-39)
- lir-2 (C2H2-type domain-containing protein)
- lsy-27 (Zinc finger protein lsy-27)
- mab-5 (Homeobox protein mab-5)
- mep-1 (MOG interacting and ectopic P-granules protein 1)
- mir-57 (ncRNA)
- mml-1 (BHLH domain-containing protein;Protein WBSCR14 homolog)
- moe-3 (CCCH-type zinc finger protein moe-3)
- myrf-2 (Myelin regulatory factor homolog 2, N-terminal)
- nfyb-1 (Nuclear transcription factor Y subunit nfyb-1)
- nhr-2 (Nuclear hormone receptor family member nhr-2)
- nhr-25 (Nuclear hormone receptor family member nhr-25)
- nhr-57 (Nuclear hormone receptor family member nhr-57)
- nhr-69 (Nuclear hormone receptor family member nhr-69)
- nhr-79 (Nuclear hormone receptor family member nhr-79;Nuclear receptor domain-containing protein)
- nob-1 (Homeobox protein nob-1)
- pal-1 (Homeobox protein pal-1)
- pax-3 (Paired box protein 3 homolog)
- pbrm-1 (Bromo domain-containing protein;HMG box domain-containing protein)
- pes-1 (Forkhead box protein pes-1)
- pgp-2 (ABC-type xenobiotic transporter)
- pgp-3 (Multidrug resistance protein pgp-3)
- pha-4 (Defective pharyngeal development protein 4)
- R144.3 (C2H2-type domain-containing protein)
- ref-1 (Regulator of fusion ref-1)
- ref-2 (Zinc finger transcription factor ref-2)
- saeg-2 (Suppressor of activated egl-4 protein 2)
- sdc-2 (Sex determination and dosage compensation protein sdc-2)
- sdz-28 (BTB domain-containing protein)
- sdz-38 (C2H2-type domain-containing protein)
- sea-1 (T-box transcription factor 18)
- skr-8 (Skp1-related protein)
- sma-9 (Transcription factor sma-9)
- sup-37 (C2H2-type domain-containing protein)
- swsn-7 (ARID domain-containing protein;SWI/SNF chromatin remodeling complex subunit swsn-7)
- T22C8.3 (C2H2-type domain-containing protein)
- tbx-11 (Putative T-box protein 11)
- tbx-37 (T-box protein 37)
- tbx-38 (T-box protein 38)
- tbx-8 (T-box transcription factor tbx-8)
- tbx-9 (T-box transcription factor tbx-9)
- tlp-1 (Zinc finger protein tlp-1)
- tps-2 (Alpha,alpha-trehalose-phosphate synthase;Trehalose-6-phosphate phosphatase C-terminal domain-containing protein)
- unc-130 (Forkhead box protein unc-130)
- zip-9 (BZIP domain-containing protein)
- ZK185.1 (C2H2-type domain-containing protein;Coiled-coil domain-containing protein 52)
